Pulmonary venous return anomaly
Homo sapiens, Enrichr library Rare Diseases AutoRIF Gene Lists

Set type: genes associated with a disease
Resource: https://amp.pharm.mssm.edu/geneshot/

Genes (44):
GAN, ACVRL1, SMS, LARS1, KY, MAK, KIT, DOLK, MSC, ECD, PAH, ATM, FER, MIP, POR, HP, POLE, INA, MAL, AFP, ERAS, STH, PDGFRA, ANG, MVD,
ANKRD1, PTS, RBP7, NODAL, SRI, ARC, MNX1, TF, COIL, BCR, RBP5, SGCD, BAD, APCS, AGA, IDE, MYRF, REN, GPC3
